Alport syndrome 3A
Xenopus laevis, Alliance of Genome Resources disease annotations

An Alport syndrome that has material basis in heterozygous mutation in the COL4A3 gene.

Identifier: DOID:0110032
Synonyms: ALPORT SYNDROME, AUTOSOMAL-DOMINANT; ATS3A; AUTOSOMAL DOMINANT ALPORT SYNDROME; autosomal dominant Alport syndrome 3A; renal failure, and sensorineural hearing loss
Parent terms: is a autosomal dominant disease; is a Alport syndrome
Evidence codes: IEA electronic annotation

Associated genes (2):
- myh9.L (myosin heavy chain 9 L homeolog): implicated via orthology, IEA based on MYH9 (Hsa)
- myh9.S (myosin heavy chain 9 S homeolog): implicated via orthology, IEA based on MYH9 (Hsa)
